# abnormal skin sensory neuron innervation pattern

Organism: Mus musculus
Source: Mouse Genome Informatics, Mammalian Phenotype annotations of single-gene genotypes

any anomaly in the placement, morphology or number of sensory nerve fibers in the skin

Genes whose perturbation gives this phenotype (4):
- Ntrk1 (neurotrophic tyrosine kinase, receptor, type 1): Ntrk1<tm1.1Azmo>/Ntrk1<tm1.1Azmo> PMID:24516396
- Ngf (nerve growth factor): Ngf<tm1Gne>/Ngf<tm1Gne> PMID:8137419; Ngf<tm1(NGF*)Cat>/Ngf<+> PMID:31685654
- Hoxd1 (homeobox D1): Hoxd1<tm1Mrc>/Hoxd1<tm1Mrc> PMID:21151121
- Ntn3 (netrin 3): Ntn3<tm1(KOMP)Mbp>/Ntn3<tm1(KOMP)Mbp> PMID:36587114

Identifier: MP:0014488
Synonyms: abnormal skin sensory neuron projections
Parent terms: is a abnormal sensory neuron innervation pattern; is a abnormal skin morphology
